checkpoint clamp complex
Bos taurus, Gene Ontology annotations

Conserved heterotrimeric complex of PCNA-like proteins that is loaded onto DNA at sites of DNA damage.

Identifier: GO:0030896
Synonyms: CCC; Rad9-Hus1-Rad1 (9-1-1) clamp complex
Parent terms: is a nuclear protein-containing complex; part of condensed nuclear chromosome
Aspect: cellular component
Evidence codes: IBA biological aspect of ancestor; IEA electronic annotation

Genes annotated directly (4):
- RAD1 (RAD1 checkpoint DNA exonuclease): part of, IBA
- RAD9B (RAD9 checkpoint clamp component B): part of, IEA; IBA
- RAD9A (RAD9 checkpoint clamp component A): part of, IEA
- HUS1 (HUS1 checkpoint clamp component): part of, IEA
